DEPTOR (Homo sapiens): relations recorded in MSigDB transcription factor motif sets

DEPTOR has its expression controlled by GFI1; MYOD1; REPIN1; SP1; YY1.